Organism: Homo sapiens
Source: miEAA, GO Annotations indirect mature

microRNAs (10):
hsa-miR-2681-3p, hsa-miR-27b-3p, hsa-miR-3688-3p, hsa-miR-4292, hsa-miR-4308, hsa-miR-490-5p, hsa-miR-5093, hsa-miR-605-5p, hsa-miR-6791-5p, hsa-miR-7152-3p

microRNA set: negative regulation of glutamate receptor signaling pathway (GO:1900450)
